Set: Squamous cell carcinoma of salivary glands ORPHA:500481
Species: Homo sapiens
Database: Enrichr library Orphanet Augmented 2021
Set type: genes associated with a disease
Resource: http://www.orphadata.org/

Genes (103):
ABHD13, ACAP2, ADGRE3, ADPGK, APAF1, APOBEC3A, ARPC5, ASB7, BACH1, BAZ1A, BCL10, BNIP2, BST1, BTG1, C16orf54, CARD8, CARS2, CDC42SE1, CEACAM4, CFP, CHIC2, CMTM6, CNEP1R1, CNN2, CNOT8,
CRLF3, CTBS, CXorf38, ELF1, FAS, FBXO33, FCAR, FFAR2, FRAT1, FRAT2, GCC1, HSPE1P18, ICAM3, IKBIP, ING1, IPMK, IRF1, ITPRIP, LBR, MCL1, MEFV, MIER1, MOB1A, MOB3A, MXD1,
NAMPT, NLRP12, NRBF2, OR52K3P, PADI4, PEAK3, PIGB, PPP1R15B, PPP1R18, PTEN, RAB33B, RAB8B, RAP2C, RASSF3, RBM7, RESF1, RGS19, RNF149, RP2, RPL9P33, SIRPD, SLC25A37, SMCHD1, SNIP1, SP3,
STK10, STK17A, STK17B, STK4, TLR6, TMEM154, TNFAIP8, TNFRSF10B, TNFRSF10C, TRIM21, TRIM5, TSPAN16, TUT7, UBE2D1, UBE2D3, USP15, USP3, VASP, VCPIP1, VCPKMT, VNN2, VPS4B, ZC3HAV1, ZNF143, ZNF217,
ZNF230, ZNF267, ZNF394
